Cardioderma cor: curated Gene Ontology annotations
Source: UniProt-GOA
Evidence codes: ISS sequence or structural similarity

mitochondrial inner membrane (cellular component, GO:0005743)
- MT-ND2 (NADH-ubiquinone oxidoreductase chain 2): located in, ISS

mitochondrial electron transport, NADH to ubiquinone (biological process, GO:0006120)
- MT-ND2: involved in, ISS

mitochondrial respiratory chain complex I assembly (biological process, GO:0032981)
- MT-ND2: involved in, ISS

NADH dehydrogenase (ubiquinone) activity (molecular function, GO:0008137)
- MT-ND2: enables, ISS
